microRNA set: UGGGGAA
Species: Homo sapiens
Database: miEAA, miRBase Seed family mature

microRNAs (1):
- hsa-miR-2110
